# MM386

Organism: Homo sapiens
Source: Enrichr library DepMap CRISPR GeneDependency CellLines 2023
Set type: genes whose CRISPR knockout reduces the fitness of a cancer cell line
Resource: https://depmap.org/

Genes (311):
DICER1, MRPS25, NDUFS1, PNKP, LCE1B, LLPH, ZNF622, KAT2A, KIAA1143, ZFP36L2, BARD1, NSMCE2, LSM12, QRSL1, MUS81, EMC4, LST1, ZC3H3, VPS35L, MAEA, PTOV1, PDCL, APC, CEP152, GOLGA8R,
GADD45GIP1, LCMT1, CCDC43, WWTR1, PHC1, TNPO1, SOWAHC, NSMCE1, TOR2A, GOLGA8N, TSC22D2, FERMT2, TAF3, PDE12, TSEN34, ZNF205, REV3L, MRPS28, SLC39A10, VPS39, MARCHF5, UBA5, SLC7A5, EIF4H, DNLZ,
STIP1, SOX10, SDHA, DUXA, RHBDF1, ZEB2, VPS29, H3C4, CALCOCO1, SAP130, KDM8, OR7G2, CXCL2, SLX4, MAFF, HIGD2A, UTP14A, SLIRP, COA5, DROSHA, THRSP, METTL15, WDR73, OR4D10, SNAP29,
C1QBP, ADSS2, RGPD4, RAB7A, SYNCRIP, BMPR1A, PLEKHN1, ELOA, CTDNEP1, AURKAIP1, CMC1, THRAP3, YEATS2, ATXN10, MRPL9, USP34, E2F3, RND1, GOLT1B, EMC2, OR8A1, PNISR, MED24, COG2, GCN1,
ANKMY2, WDTC1, EMC1, UCN, CCDC137, BLM, OR4K1, SCRT1, NDUFV1, SLC25A38, BRD2, CLPB, NDUFA6, PNPLA7, CCDC78, DHX30, TIPRL, CEP85, TPRKB, OLFML3, CYFIP1, MXRA7, IGF2BP2, NAA38, BRCA1,
HMGN1, USP17L10, KRT33A, PSME1, ZNF468, FAM229A, C17orf58, PTGES3, CHTF18, TUBB2B, NACA2, SLC7A1, TMEM41B, PPP6C, DMRTA2, MRPS15, GLIPR1L1, EPOP, VPS45, PRRC2A, USP18, CCDC6, SUZ12, UFC1, CDS2,
VPS52, OR4C46, RFC1, GON4L, TKT, FCHO2, CXXC1, CWC25, LENG8, GOLGA6B, H2AC25, PGM3, ALX3, PRDX2, NPEPPS, GEN1, SLC4A7, ZRANB2, HSD17B12, RBM10, TAF4, ELAVL1, ATP5MG, NCOA4, VCL,
CNOT9, CRTC3, DUSP4, SDHAF1, MAP2K1, C1QTNF4, VEZT, CENPX, TLN1, INTS15, SVBP, UBE2H, NSRP1, HEATR3, DUSP8, MIX23, NDUFS2, CAND1, KRT86, NUP58, ARHGEF5, FANCM, SOX9, CUL2, MAPK1,
SLC25A28, SIGLEC11, RNASEH2C, LAGE3, IPPK, COX10, BRAT1, LUC7L2, OR1E2, UFM1, OR2V1, SCG5, FASN, CYB5B, OR10C1, PDCD6IP, TWF1, SDHB, PTTG1, TMT1A, GLMN, RNASEH2A, AGAP9, KIF14, COX6B1,
CCDC12, ZNF593, EIF5B, CDK5RAP3, WAC, JMJD8, PRCC, SFTA2, H2AC7, TXNRD1, SLF2, SPMAP1, C9orf78, SLC25A41, RMI2, GCSH, DNAJB11, CITED4, SPECC1L, ASIC1, GOLGA6D, DDN, NSMCE4A, VPS16, IDH3A,
WDR48, CS, UBB, NFYA, ARID2, CEP55, MBTPS2, ITGAV, SPTLC2, TMEM242, RTRAF, SENP1, LSM14A, CTBP2, PTMS, CRTC2, WDR26, MTFP1, TCERG1, NDUFA2, ISCA1, BCL9, PIK3R4, MRPS30, CIT,
BRAF, UBE2S, ZNF143, BAP1, SPTSSA, CRYGD, MAP1LC3B, GLRX5, STAMBP, FPGS, WAPL, CDH2, RBSN, GMNN, EXOC8, SSBP3, ARHGAP11A, DLST, DDA1, PTK2, MED19, PKN2, UQCRB, PPP2R2A, MPP3,
BRD7, PRKACA, PRDM10, DCTN1, SREBF2, C1D, ACACA, PI4KB, ZZZ3, COX6C, TAF1D
